Relations of Homo sapiens NRSN1 in MSigDB transcription factor motif sets, through Pathway Commons

NRSN1 has its expression controlled by ATF2; CBFA2T2; CBFA2T3; FOXO4; MEIS1; NFIL3; POU3F2; REST.